Disease: Hypogonadotropic Hypogonadism and Anosmia, Autosomal Dominant
Species: Rattus norvegicus
Database: Rat Genome Database disease ontology annotations
Identifier: DOID:9001871
Parent terms: is a Kallmann syndrome
Evidence codes: ISO sequence orthology

Genes annotated directly (1):
- Fgfr1 (Fibroblast growth factor receptor 1): ISO PMID:15845591; ISO PMID:16764984; ISO PMID:16882753
